PFOCR Pathway Figure Associations 2024
Organism: Homo sapiens
Source: Harmonizome
Sets of genes/proteins extracted from pathway figures in research publications using optical character recognition, updated for 2024

PMC10037657__F2: CDC42, LIMK1, MAPK1, PAK1, TWIST1, ZEB1
  Long Noncoding RNA H19: A Novel Oncogene in Liver Cancer (Pathway Figure Optical Character Recognition, )
PMC1877091__F15: CCM2, ELK1, PDCD10
  PDCD10/MST4 signaling pathway and CCM protein function (Pathway Figure Optical Character Recognition, )
PMC2475726__F10: RAD52, REV1
  F igure 10.— (Pathway Figure Optical Character Recognition, )
PMC10100231__F7: CTNNB1, SMAD2, SMAD3, SMAD4, TGFB1
  Hypertrophic and fibrotic human PKD hearts are associated with macrophage infiltration and abnormal TGFB1 signaling (Pathway Figure Optical Character Recognition, )
PMC11074996__F1: ERG, IDI1, KLHL27
  The multi-modular engineering and efflux strategies for lycopene synthesis in Saccharomyces cerevisiae (Pathway Figure Optical Character Recognition, )
PMC3228910__F2: APC, BAD, LAT, LPA, MSH2
  Expanded representation of the KEGG pathway "colorectal cancer" (Pathway Figure Optical Character Recognition, )
PMC10779012__F2: BAD, ELK1, IGF1, IGF1R, MDM2, MTOR
  Insulin-like growth factor 1 (IGF1) signaling pathway and major downstream effects on cancer cells (Pathway Figure Optical Character Recognition, )
PMC1395315__F5: ACE, CD36, HMGCR, LPL, MMP9
  Elevated Homocysteine is associated with atherosclerosis (Pathway Figure Optical Character Recognition, )
PMC10907440__F2: BMP7, NDRG1, SGK1, VEGFA
  Positive effects of SGK1 in embryogenesis (Pathway Figure Optical Character Recognition, )
PMC10495336__F6: CD34, EGFR, ILK, MTOR, PDGFRA, PDPN
  Working model of the oncogenic potential of SGG UCN34 (Pathway Figure Optical Character Recognition, )
PMC10971254__F10: IL33, MYD88, TRAF6
  Binding of IL-33 to its receptor induces the MyD88/IRAK1/IRAK4/TRAF6/NFKB- dependent signaling pathway and the TRAF6/MAPK/AP-1-dependent signaling pathway (Pathway Figure Optical Character Recognition, )
PMC2679751__F7: ARF1, BMP4, NCS1, PI4KB
  Proposed model for functional interaction between Ncs-1a, Pi4kB, and Arf1 in trafficking and secretion (Pathway Figure Optical Character Recognition, )
PMC2692251__F2: SHE, SON, SOST
  HuR and/or AUF1 differentially regulate mRNAs encoding cell cycle and Erk1/Erk2 Mapk signaling-related genes in MCT-1-transformed cells (Pathway Figure Optical Character Recognition, )
PMC10034053__F2: IL17A, IRF3, MX1
  Immune cells and immune cell-targeted therapy in chronic pancreatitis (Pathway Figure Optical Character Recognition, )
PMC10244093__F9: GTF2B, IGF2BP3, ITGA1, SRC
  Linc00662 m6A promotes the progression and metastasis of pancreatic cancer by activating focal adhesion through the GTF2B-ITGA1-FAK pathway (Pathway Figure Optical Character Recognition, )
PMC10971254__F8: IL17RB, IL25, TRAF4, TRAF6
  Binding of IL-25 to its receptor induces the transcription of IL-25 responsive genes via the TRAF6/NFKB-dependent signaling cascade and TRAF4/MAPK/AP-1-dependent signaling pathway (Pathway Figure Optical Character Recognition, )
PMC11117611__F3: IGF1, IGF1R, NEDD4, NEDD4L, PTEN, RDX
  NEDD4 and NEDD4L: Ubiquitin Ligases Closely Related to Digestive Diseases (Pathway Figure Optical Character Recognition, )
PMC10454494__F3: AR, BAD, MVP, PLAU, TF
  Prostate cancer pathways [112] (Pathway Figure Optical Character Recognition, )
PMC2726720__F3: CDK4, SMAD3, SMAD4
  Interplay of TGFB, Wnt/Beta-catenin, Hedgehog, and Notch in stem cell differentiation and tumorigenesis (Pathway Figure Optical Character Recognition, )
PMC2661789__F1: ELF3, PDK1, PDK2, PTEN, RHEB, VEGFA
  In endothelial cells, after activation, VEGFR2 is able to stimulate the AKT/mTOR signalling pathway through PI3K (Pathway Figure Optical Character Recognition, )
PMC10971231__F2: ASIC3, BDNF, GDNF, NGF, TRPV1
  Pivotal role of the NGF/TrkA signaling pathway in PDAC (Pathway Figure Optical Character Recognition, )
PMC2675709__F5: GAD1, ME1, ME2
  Comparison of metabolites and transcripts in glycolysis, tricarboxylic acid (TCA) cycle, and pH-regulating pathways between the wild type (WT) and the stop1 mutant (Pathway Figure Optical Character Recognition, )
PMC2604897__F2: CP, TCF12, UNK
  Putative biochemical pathways involving MGAT3 (Pathway Figure Optical Character Recognition, )
PMC11016919__F1: BAX, BDNF, PTEN
  Trimetazidine May Potentially Confer Neuroprotective Effects against COVID-19-Induced Neurological Sequelae via Inhibition of Death-Associated Protein Kinase 1 (DAPK1) Signaling Pathways: An Evidenced-Based Hypothesis (Pathway Figure Optical Character Recognition, )
PMC10987302__F1: AXIN2, CTNNB1, DSP, HMGB1, SOX4, WNT2B
  Crosstalk between lncRNAs and Wnt/Beta-catenin signaling pathways in lung cancers: From cancer progression to therapeutic response (Pathway Figure Optical Character Recognition, )
PMC1952649__F2: AKT1, IGF1, IGF2
  Two tales concerning skeletal muscle. (Pathway Figure Optical Character Recognition, )
PMC11276702__F7: ADO, DAO, LOX, SI
  Gene expression of plant hormone biosynthesis pathway in the intraspecific hybrid fruit of H (Pathway Figure Optical Character Recognition, )
PMC1782192__F2: TLR3, TLR7
  Direct and indirect activation of human natural killer (NK) cells (Pathway Figure Optical Character Recognition, )
PMC2763943__F2: MAPKAPK2, NOX1, PAK1, PDK1, TRADD
  Nox proteins in signal transduction (Pathway Figure Optical Character Recognition, )
PMC1839891__F10: APC, CCND1, CDK1, GLI2, GSK3B, SMO
  In this model, the tumor growth process is replaced with the cell cycle model from figure 7 (Pathway Figure Optical Character Recognition, )
